Organism: Homo sapiens
Source: miEAA, GO Annotations indirect mature

microRNAs (86):
hsa-miR-6823-5p, hsa-miR-31-5p, hsa-miR-25-5p, hsa-miR-6790-3p, hsa-miR-6840-3p, hsa-miR-4436b-5p, hsa-miR-2909, hsa-miR-548a-3p, hsa-miR-6131, hsa-miR-4435, hsa-miR-216a-5p, hsa-miR-564, hsa-miR-216b-5p, hsa-miR-1224-3p, hsa-miR-6824-5p, hsa-miR-372-5p, hsa-miR-5197-3p, hsa-miR-24-3p, hsa-miR-588, hsa-miR-548s, hsa-miR-4695-5p, hsa-miR-764, hsa-miR-371b-5p, hsa-miR-6508-3p, hsa-miR-6848-3p,
hsa-miR-505-3p, hsa-miR-7107-5p, hsa-miR-6086, hsa-miR-34a-5p, hsa-miR-548ar-3p, hsa-miR-665, hsa-miR-197-3p, hsa-miR-4755-5p, hsa-miR-194-3p, hsa-miR-4495, hsa-miR-6743-5p, hsa-miR-6789-5p, hsa-miR-589-3p, hsa-miR-623, hsa-miR-4524b-3p, hsa-miR-150-5p, hsa-miR-6777-3p, hsa-miR-4701-5p, hsa-miR-125a-3p, hsa-miR-4284, hsa-miR-548az-3p, hsa-miR-3663-5p, hsa-miR-335-5p, hsa-miR-3614-5p, hsa-miR-6085,
hsa-miR-4330, hsa-miR-3187-3p, hsa-miR-616-5p, hsa-miR-6499-3p, hsa-miR-6500-3p, hsa-miR-640, hsa-miR-5006-3p, hsa-miR-34b-3p, hsa-miR-455-3p, hsa-miR-342-3p, hsa-miR-5694, hsa-miR-6821-3p, hsa-miR-6832-5p, hsa-miR-6509-3p, hsa-miR-1234-3p, hsa-miR-548f-3p, hsa-miR-3934-5p, hsa-miR-6843-3p, hsa-miR-377-5p, hsa-miR-373-5p, hsa-miR-411-5p, hsa-miR-378a-5p, hsa-miR-4640-5p, hsa-miR-6516-5p, hsa-miR-4278,
hsa-miR-4524a-3p, hsa-miR-6778-3p, hsa-miR-4446-5p, hsa-miR-4688, hsa-miR-548e-3p, hsa-miR-1228-3p, hsa-miR-658, hsa-miR-371a-5p, hsa-miR-4726-5p, hsa-miR-6813-5p, hsa-miR-6832-3p

microRNA set: positive regulation of high-density lipoprotein particle clearance (GO:0010983)
